Organism: Dictyostelium discoideum
Source: Gene Ontology annotations
Aspect: biological process
Evidence codes: IBA biological aspect of ancestor; IDA direct assay; IEA electronic annotation

Genes annotated directly (4):
- aif (apoptosis inducing factor): involved in, IDA PMID:11598188
- DDB_G0291894 (hypothetical protein): involved in, IEA
- DDB_G0293984 (condensin-2 complex subunit D3): involved in, IEA
- H1 (calmodulin-binding protein): involved in, IBA

Further genes annotated to more specific terms (7):
smc4, DDB_G0281419, DDB_G0278701, DDB_G0292066, smc2, DDB_G0275129, DDB_G0279329

GO term: chromosome condensation
The progressive compaction of dispersed interphase chromatin into threadlike chromosomes prior to mitotic or meiotic nuclear division, or during apoptosis, in eukaryotic cells.
Identifier: GO:0030261
Synonyms: eukaryotic chromosome condensation; nuclear chromosome condensation
Parent terms: is a chromosome organization
Child terms with annotated genes: mitotic chromosome condensation (8); meiotic chromosome condensation (3)
